# protein modification by small protein conjugation

Organism: Xenopus tropicalis
Source: Gene Ontology annotations
Aspect: biological process
Further genes annotated only to more specific terms: 343
Evidence codes: IBA biological aspect of ancestor; IEA electronic annotation

A protein modification process in which one or more groups of a small protein, such as ubiquitin or a ubiquitin-like protein, are covalently attached to a target protein.

Genes annotated directly (4):
- atg10 (autophagy related 10): involved in, IBA
- uba3 (ubiquitin like modifier activating enzyme 3): acts upstream of or within, IEA
- atg7 (autophagy related 7): involved in, IBA
- uba6 (ubiquitin-like modifier activating enzyme 6): acts upstream of or within, IEA

Identifier: GO:0032446
Parent terms: is a protein modification by small protein conjugation or removal
Child terms with annotated genes: protein ubiquitination (314); protein sumoylation (14); ISG15-protein conjugation (1); protein urmylation (4); protein neddylation (9); protein ufmylation (4)
